# ZNF527 (zinc finger protein 527)

Organism: Homo sapiens
Source: ChEA3 tissue library, lung
Content: genes co-expressed with the factor in samples of this tissue

Co-expressed genes (300):
GPALPP1, ZDHHC15, TRIM72, PGBD4, RP11-111M22.2, ZNF506, ZNF891, GRIN2B, XKR4, RP11-307A17.2, ZNF546, AP1M1, ZNF483, EFCAB11, ZNF26, TTC7B, ZNF268, FBXO48, SLITRK5, NANOG, PDE6A, ZBTB8B, KIF6, SLC36A2, ZNF426,
ZNF200, CA5A, METTL21A, MYO15A, ZNF333, MOGAT3, NPFFR1, SLC25A45, CRPPA, PDE11A, KLHL33, HNRNPA1P54, GTF2IP13, MGAT4C, PKD1L2, ZKSCAN3, ZNF793, TCEANC2, ACSF3, ZNF557, RPS6KA5, CNR2, CRYBB2P1, CDH8, ZNF70,
KIR3DX1, COL19A1, CTC-281F24.3, MCF2L2, KCNMB1, SERPINA10, A1BG, RAD51D, ZNF419, C4orf36, EYS, ZNF570, MTO1, SEPTIN14, LLNLF-187D8.1, INO80C, ABRAXAS1, LCLAT1, C3orf70, CYB5R5, RP11-74M13.4, SLC35E3, RP11-308D16.2, MARVELD3, DUX4L26,
ATP6V0A2, ANKLE1, RGMA, C2orf81, FAM221A, NIBAN3, CFAP107, TRIM41, RP11-10O17.1, FEM1A, GYG2P1, CHST6, ALG11, GABRG3, ACBD7, PCDHA4, KCNB1, LRTM3, ZNF493, TCF23, ZNF556, GSG1, CFAP92, ABHD12B, ZNF850,
ZNF519, ASB3, SPATA17, XKR9, ZNF169, DMC1, RNFT2, PIAS2, AC008072.1, GADL1, LRRC57, CHST12, CCDC122, AC000367.1, IGFL4, OR4A14P, TRIM73, LRRTM4, TPH2, SHC4, AC008565.1, OPRD1, RDH16, ZNF225, TBC1D32,
LINC02898, ACSM2A, CT476828.20, ZNF383, ZNF788P, RP11-192H23.4, DPY19L2P2, HINFP, CCDC30, HRG, GLIPR1L2, UTS2B, RP1-76C18.1, HTRA4, MYLK3, ZNF670-ZNF695, RP1L1, CATSPERG, ZNF562, REDIC1, RP5-1000K24.2, HTN1, INTS6, HERC2P8, USP49,
CEP43, L2HGDH, RP11-526A4.1, HERC2P5, HYKK, C15orf40, NKAP, C4BPB, RP11-402K9.1, LDHAL6CP, FAM47E, AC008132.13, HELB, CT476828.21, CT476828.5, PRLHR, BBS5, SLC30A4, ACOT11, MROH7, NXNL2, GALR1, ZNF8, TECRL, EFCAB3,
MED9, RPL3L, AL023806.1, FOXD4L5, SLCO1A2, ZNF37BP, CYB561A3, UNC80, SLC38A9, RP11-153M7.3, ICA1L, MTRFR, SCART1, STXBP4, CFAP97D1, TMEM212, FAM153B, NUBPL, CES3, ZC3H11D, CHP2, EPPIN, PATE4, PGM5P2, ASPA,
SLC22A25, TCAF2, CHRNA7, TMEM182, PCDHB1, GOLGA8J, RP11-484L7.2, ZNF445, RP11-9J18.1, IYD, GNRHR2, TAF8, CCDC125, POTEC, WTIP, SPATA6L, MS4A4E, CYSLTR1, ZBTB8A, GPLD1, ZNF100, SPC25, ZNF778, ZNF568, DUX4L19,
AC073333.1, ZNF471, RP11-536C10.3, MORN3, CFAP69, C5AR2, REXO1L1P, MRPS17P1, SRGAP1, CYB5R4, CCDC90B, UNC13C, DYNAP, COMMD4, RPGRIP1L, OPHN1, SLC29A4, PDZD7, ORC4, TCP10L3, CYP3A5, PLEKHD1, TNFRSF13C, SULT1B1, TEX9,
KSR2, TIMM50, WDPCP, RGSL1, KIAA2012, ANKRD20A3P, ANKRD20A8P, ACSL6, ZNF844, CCDC169, RILPL1, DNASE1, CECR7, ATP10B, ACSM2B, ZSCAN30, DNM1P46, YIPF4, CACNA1E, ZNHIT1, PACRGL, TSLIG3C, ADCY2, FAM228B, CACNB4,
RP1-274L7.4, ADAMTSL3, KCNJ3, RP11-47I22.4, ZNF667, CSMD1, ANKS1B, PARP15, NME7, NOL9, MYOM3, CADPS, ZNF713, DNAH8, USP17L7, MAB21L3, TSSC2, FAM135B, CYP46A1, ZNF674, SHISA9, OR7E94P, SFXN2, HLA-L, ZNF320
